SB-220455
Homo sapiens, Probes & Drugs

Targets (22):
- CIT (citron rho-interacting serine/threonine kinase): inhibitor; biochemical pActivity 6.64
- DDR2 (discoidin domain receptor tyrosine kinase 2): inhibitor; biochemical pActivity 6.24
- MAPKAPK2 (MAPK activated protein kinase 2): inhibitor; biochemical pActivity 8.41
- PKN3 (protein kinase N3): inhibitor; biochemical pActivity 5.82
- PSMC3 (proteasome 26S subunit, ATPase 3): inhibitor; biochemical pActivity 5.72
- NNT (nicotinamide nucleotide transhydrogenase): inhibitor; biochemical pActivity 5.89
- MAP2K2 (mitogen-activated protein kinase kinase 2): inhibitor; biochemical pActivity 6.73
- MAPK14 (mitogen-activated protein kinase 14): inhibitor; biochemical pActivity 7.66
- TGFBR1 (transforming growth factor beta receptor 1): inhibitor; biochemical pActivity 5.7
- CSNK1E (casein kinase 1 epsilon): inhibitor; biochemical pActivity 8.23
- CSNK1A1 (casein kinase 1 alpha 1): inhibitor; biochemical pActivity 7.61
- MAPK9 (mitogen-activated protein kinase 9): inhibitor; biochemical pActivity 6.35
- NLK (nemo like kinase): inhibitor; biochemical pActivity 7.09
- CSNK1D (casein kinase 1 delta): inhibitor; biochemical pActivity 8.65
- MAPK10 (mitogen-activated protein kinase 10): inhibitor; biochemical pActivity 6.11
- COX5A (cytochrome c oxidase subunit 5A): inhibitor; biochemical pActivity 6.18
- GAK (cyclin G associated kinase): inhibitor; biochemical pActivity 5.87
- PIP4K2C (phosphatidylinositol-5-phosphate 4-kinase type 2 gamma): inhibitor; biochemical pActivity 5.64
- MAPK11 (mitogen-activated protein kinase 11): inhibitor; biochemical pActivity 5.95
- PRKD2 (protein kinase D2): inhibitor; biochemical pActivity 5.8
- RIPK2 (receptor interacting serine/threonine kinase 2): inhibitor; biochemical pActivity 6.61
- DDR1 (discoidin domain receptor tyrosine kinase 1): inhibitor; biochemical pActivity 6.49
